ldl cholesterol
Homo sapiens, Harmonizome dataset GAD Gene-Disease Associations

Cholesterol which is contained in or bound to low density lipoproteins (LDL), including CHOLESTEROL ESTERS and free cholesterol. (Experimental Factor Ontology, EFO_0004195)

Set type: disease
Association: gene-disease associations curated from genetic association studies
Measurement: genetic association by data aggregation from genome-wide association and other genetic association studies

Genes (36):
HNF1A, SORT1, HMGCR, AR, MAFB, FADS2, FADS3, APOA1, CILP2, ABCG5, TRIB1, CR1L, APOA5, PSRC1, CELSR2, ABCG8, DNAH11, APOC2, NCAN, PCSK9, TOMM40, APOC1, PBX4, APOE, GCKR,
APOC3, FADS1, APOC4, APOA4, CETP, HAVCR1, TIMD4, B3GALT4, DOCK7, LDLR, APOB
